# tryptophan 5-monooxygenase activity

Organism: Canis lupus familiaris
Source: Gene Ontology annotations
Aspect: molecular function
Evidence codes: IBA biological aspect of ancestor; IEA electronic annotation

Catalysis of the reaction: L-tryptophan + tetrahydrobiopterin + O2 = 5-hydroxy-L-tryptophan + 4-alpha-hydroxytetrahydrobiopterin + H2O.

Genes annotated directly (2):
- TPH1 (tryptophan hydroxylase 1): enables, IEA
- TPH2 (tryptophan hydroxylase 2): enables, IEA; IBA

Identifier: GO:0004510
Synonyms: L-tryptophan hydroxylase activity
Parent terms: is a oxidoreductase activity, acting on paired donors, with incorporation or reduction of molecular oxygen, reduced pteridine as one donor, and incorporation of one atom of oxygen
